# Measles

Organism: Homo sapiens
Source: Harmonizome dataset DISEASES Text-mining Gene-Disease Association Evidence Scores 2025
Set type: disease
Association: gene-disease associations from automated text-mining of biomedical literature
Measurement: association by text-mining

A viral infectious disease that results_in infection located_in skin, has_material_basis_in Measles virus, which is transmitted_by contact with oronasal secretions, or semen of an infected person. The infection has_symptom fever, has_symptom cough, has_symptom coryza, has_symptom conjunctivitis, and has_symptom maculopapular, erythematous rash. (Human Disease Ontology, DOID_8622)

Genes (765):
CD46, SLAMF1, MFSD6, CD4, CD8A, IFNG, MYBPH, NECTIN4, ACE2, IFNA1, TNF, IL2, IL6, IFNB1, IL10, TLR3, IL4, ERVW-1, IFNAR1, IL1B, TLR7, IFIH1, STAT2, FURIN, CSF2,
ITIH4, SLC5A5, CD19, AMHR2, IL17A, ALB, TMPRSS2, STAT1, IRF3, CRP, IRF9, IRF7, TLR4, MX1, CXCL10, EIF2AK2, TLR2, TLR9, CD209, CD27, IL5, SLC4A1, CCR5, CXCL8, MAVS,
IL13, OAS1, IL1A, ISG15, CD80, TLR8, ERVFRD-1, ERV3-1, CD40LG, FCGR3A, CD40, MBP, SH2D3A, IFIT1, IFNAR2, MOG, H1-1, CCL2, PRF1, DHX58, IL18, MYOM2, IFNA2, CCL3, CCL5,
IL15, FCGR3B, OAS2, CD38, CD86, CD28, IL7, FCGRT, MYD88, SH2D3C, RSAD2, HLA-DRB1, ENPEP, TGFB1, CCR7, HLA-DPB1, HLA-DQA1, OCA2, CCL4, OAS3, HLA-A, IFI44L, NFKB1, ADAR, NECTIN1,
GPT, RNASEL, CTLA4, HLA-B, IFNL1, PXDN, PXDNL, FOXP3, CD69, GZMB, MX2, TRIM5, ACE, TLR5, ITGAX, PVR, IFNA17, PTPRC, TYK2, IFNA4, FCGR2A, TK2, CSF3, CD274, IFNA13,
PPP1CA, IFNA14, IFNA5, IFNA7, JAK1, IFNA21, IFNA16, IFNA8, ICAM1, APOBEC3G, IFNA6, IFNA10, RCVRN, IFIT2, TBK1, CXCL9, NCAM1, IFIT3, CXCR4, STAT3, INS, CTSL, TNFSF13B, IRF1, C3,
FCGR2B, CXCR3, CLEC4M, HLA-DPA1, TLR1, NOD2, CR2, ITGAM, IL12RB1, LAMP1, TP53, PRSS57, CXCR5, CLEC7A, PF4, SELL, GAPDH, PIK3CG, PIK3CD, IL22, HLA-C, HLA-DQB1, AKT1, CGAS, OASL,
IKBKE, PIK3CA, PIK3CB, IL2RA, UNC93B1, NLRP3, MTOR, FASLG, GYPC, EGFR, IFITM3, JUN, C4A, ICAM3, BST2, ITGAE, BSG, IL7R, LTF, ERCC6, CD276, IFI44, ACTB, USP18, SDC1,
CASP3, ATAD1, DPP4, PIGR, TRIM25, IFI6, CD44, ADA, CEACAM5, MBL2, C4B, EFNB2, IFNGR1, IL9, NELFCD, RAG1, IFITM1, TBX21, FAS, HLA-DRB5, ACKR2, IFI27, GBP5, TFRC, PDCD1,
GTPBP1, IFNGR2, CXCL1, ICOS, BCL2, CTRL, GBP2, IDO1, UPRT, OSTF1, IL10RB, TICAM1, PTGS2, CXCL13, CD55, ERBB2, GOLPH3, GP2, FCGR1A, KLRK1, CD68, B3GAT1, BCR, MAPK8IP2, CASP1,
ACKR1, CXCL11, TNFRSF9, HSP90AA1, CD1C, LTA, F3, IFNLR1, TRIM22, NFKBIA, IL4R, CD83, LY75, LY75-CD302, PRDM1, CCR9, CNTNAP2, TRAF3, H1-5, ISG20, CTSS, HSPA4, HAVCR2, CXCL12, IRAK4,
TLR6, CD1D, CCL11, HLA-DQA2, PF4V1, IL1R1, PPP1R14C, CCR6, CCRL2, CALR, REN, F2, TNFRSF25, TNFRSF14, SAMHD1, TNFRSF10A, EGF, CCL20, TNFSF10, IFNL3, CD207, PRTN3, LGI1, TNFRSF1A, IL6R,
CSF1, IFNE, CD34, HSP90AB1, IL33, CD70, CEP70, FIMP1, SIGLEC1, IL12RB2, CASP8, AGT, MPO, IL24, LAG3, TNFRSF4, SQSTM1, GBP1, THBS1, ITGA4, HMGB1, IL3, ANPEP, CD81, TANK,
IRAK1, CXADR, PSEN2, MUC1, CD2, RELA, IFI16, VCAM1, JAK2, FOLR1, CTSB, IL2RG, IRF5, GAD2, NCR1, CX3CR1, TNFRSF13B, TNFRSF13C, TRAT1, IL3RA, GLB1, IRF8, TNFSF9, SRC, IFNL2,
MYC, SCN1A, TIRAP, TRAF6, RAG2, IRF4, CCL7, CCR2, KLRG1, MAPRE3, RARB, IL13RA2, PFAS, IFNK, THBD, ITPKC, HSPD1, MMP9, TNFSF4, LOC102723407, ENO2, HLA-DMA, RRAD, PLG, OXT,
CREM, SERPINA1, SOCS3, MAPK8IP1, CXCL2, RARA, FGD3, IDO2, B2M, NRP1, CTAG1B, DDX60, CD93, AIM2, AICDA, INSM2, CCL19, MCEE, ANO3, GPT2, IL10RA, IKBKG, EFNB3, GNLY, BTK,
SH2D1A, CAMP, TRIM21, CD5, BCL6, DHRS2, BCL2L1, IL2RB, PNP, STAT4, H2BC21, STAT5A, FGD1, CCL22, TTR, CLEC4E, APP, DUSP1, CD1B, ZC3HAV1, HSP90B1, MRC1, CISH, FOS, TPO,
APOBEC3F, FLT3LG, TG, MVP, IL1RN, BIRC5, LALBA, GBP3, XAF1, KLRC1, RXRA, LY96, POMC, CD163, TNFRSF17, HERC5, LCN2, SPECC1, TIGIT, NOD1, AMPH, HIF1A, RANBP2, FN1, NECTIN2,
CARD9, MAG, CD1E, KLRB1, IZUMO1R, FOLR3, MAPK14, DPYSL5, SYK, MAPK1, MAGEA3, DOCK8, PIK3C3, CKB, PMEL, PNMA2, TNFAIP3, HLA-E, CTRB2, CYCS, FUT2, CCL8, IKBKB, CKMT2, CKM,
CKMT1B, IL15RA, CTRB1, RAB11A, IL17F, JAK3, LMOD1, STAT5B, ATP12A, CD1A, STAT6, HSPA5, ANXA5, CCL21, CXCL5, RARG, NECTIN3, GLS2, TSLP, SENP8, MAPK3, IFITM2, IRAK2, DDX53, ATP4A,
SOCS1, IFI35, SLC26A5, BDNF, CD47, ORM2, LEP, ITGAL, TBL1X, KNG1, MUC5B, HRC, PPP1R15A, FOLR2, GFAP, TNFRSF18, AAK1, ASZ1, ITGB2, CANX, MME, LCK, AIRE, HP, APOBEC3H,
PPIA, PDCD1LG2, CD36, PECAM1, CTNNB1, CHUK, CDHR3, SOX3, SCARB1, ENG, RIPK1, NEFL, CCL17, BTN1A1, GATA3, DPP10, TNFRSF10B, BIN1, COL18A1, IGF1, TNFRSF1B, CASP9, PSMB9, CFP, ARHGEF6,
FGF2, GLS, SELE, CD24, ZAP70, CD59, AXL, VWF, SLAMF9, CLEC4G, CD52, OTOF, KIR2DL4, IL16, CD247, THPO, TNFRSF8, APOBEC3C, TAPBP, RNGTT, GPX7, IL21R, HLA-DRA, BAX, XCL1,
BECN1, GPX3, MAPK8, HCFC2, EPCAM, GPX6, FCRL4, TYR, GPX2, ORM1, GPX8, SELP, F11R, HSPA1B, APOE, ITGA2B, CXCL3, AOC3, RRM1, EIF4G1, GPX5, PYDC1, CD58, CXCR6, XCR1,
SAA1, SCARB2, COBL, ELANE, FGD4, ADAM17, LTB, GOPC, DPP6, TMPRSS4, NFKB2, GJB2, CX3CL1, SIRPA, THY1, SAA2, TLR10, CD48, RNF135, MSN, PPARG, C5AR1, EIF4E, EPHA2, GZMA,
CADM1, POLR3C, EIF2S1, SCN2A, GUSB, DICER1, GFM2, PROM1, LOC102723996, FOLH1, SERPINF2, NT5C, S1PR1, KCNN3, TMPRSS11D, EPO, NRL, NPC1, OCLN, CD63, IMPDH2, GBP4, CDR2, DNAH8, PTEN,
SERPINE1, FAM3B, APOBEC3A, CD22, NPM1, DCT, SOX1, ESR1, CDA, TOR1A, CDH1, TXNDC9, CLEC9A, PPIG, ATG5, TMSB10, ADARB2, IL26, DDX3X, EIF2AK4, MAF, ITGA2, KLRD1, ATM, IL19,
CIITA, DHX9, DNAL1, SLC6A20, CMBL, CCR1, IRAK3, CD244, HSPA8, FCAR, ATL1, CSF1R, XPO1, SCD5, ITGB1, CFTR, MAGEH1, TGM2, NLRP1, MICB, CD79A, REL, NOTCH1, XIAP, MRPL58,
PIK3C2A, SPN, G6PD, C6orf47, FADD, MAP3K7, IL32, PTH, FCER1G, LY6E, ERF, FYN, TMC6, CLDN7, CLEC4A, GBP6, CYP3A4, LST1, LYN, AHR, HEBP2, AGFG1, AGTR2, RHOA, IL21,
CSNK2A1, GSTM1, SNAP25, G3BP1, NUCLEOLIN, RPSA, CLEC4C, FGD6, ZBP1, AFP, HSPA1A, IL17RA, P4HB, ALDH1A2, RELB, UBE2L6, SNCA, NLRC4, CCL1, ICOSLG, HAMP, IRGM, BIRC3, TOR1B, COX8A,
AIF1, ST7, PLAT, FGF7, ALDH18A1, ZNF185, PDIA3, PPBP, ACOD1, HEPACAM, APOH, C3AR1, HMOX1, DBR1, MIF
